Organism: Homo sapiens
Source: ChEA3 tissue library, breast
Content: genes co-expressed with the factor in samples of this tissue

Co-expressed genes (300):
HELZ PHIP AKAP9 ATRX MED13 GOLGB1 UNK TRIP11 SCAF11 CHD6 TANC2 KMT2A TTC3P1 BAZ2B GCC2 NBPF19 ZNF292 ATAD2B CEP95 CEP350 ARID2 TTC3 ASH1L ANKHD1 SYNE2
BDP1 PCNT AC026348.1 ARID4B ZNF609 SETDB1 EHMT1 NCOR1 PHC3 SPDYE10 TLK2 CASP8AP2 BMS1P22 SPDYE5 ZNF518A RP11-533K9.3 LLGL2 TNRC6C ANKRD26 PRRC2C NBPF14 ARID4A ALMS1 ZNF236 GOLGA4
APPBP2 LRRC37A16P BIRC6 ITSN2 NIPBL SH3GL1P3 BRWD1 USP32 VPS13B UBN2 CHD7 TPR RIF1 KAT6B RBAK HEATR6 CHD4 SPDYE3 MGA ATXN7 XIAP MYO5C ABCA5 SETD5 DMXL2
PHF14 SMG1 NCOA3 HERC1 NSD1 ZNF33A TCF25 ANKRD36 SPDYE11 BOD1L1 ZNF652 ATP9A SPDYE16 RP11-433A19.2 USF3 PDXDC2P SYTL2 ARFGEF3 RP11-269G24.7 RPS6KB1 USP34 NEMF KMT2E PATJ TNRC6A
INTS2 ZNF217 SRPK2 BNIP3P40 POGZ OR7E128P AC097721.1 RP11-43F13.1 CREBBP SPICE1 SPDYE9 PRR14L PLCB1 SREK1 HSPA8P15 CLTC NRCAM DIDO1 CHD2 SMG1P3 HID1 BCLAF1 CSPP1 ZC3H13 CHD8
SHTN1 AFG3L1P MTMR4 SCAPER CUX1 STRBP PPP1R13B ADNP GTF2I BAZ1B TRPM7 ZMYND8 RAB11FIP1P1 SLC9A2 DICER1 CEP290 DRC4 DCAF7 ZBTB37 RALGAPA1 PKP4 ANKRD50 ZNF687 THADA ZMYM2
RP11-1023L17.1 FAM106DP ZNF91 SLTM ZKSCAN1 LRRFIP1P1 GRHL2 PSMD10P1 NBPF10 YLPM1 MBTD1 NINL BAZ1A POTEF DOP1B PDS5B SBNO1 TRIM37 POTEI RP11-382A20.3 DDX42 MYO6 NPIPB4 NBPF20 GAPVD1
RP11-144O23.22 ANKRD11 MON2 REV3L HIPK1 ZNF786 CCDC150P1 TOGARAM1 ANKRD36B TUBD1 SYNJ2BP DIP2A PDPK2P PPP1R12A MRTFB CCDC170 RBM12B DTNA POLE ZNF12 ROCK1 KDM5B RPRD2 MAP3K2 PPM1D
STAG3L3 PNISR MDM4 BRIP1 RP11-3K24.3 ARSD CNNM3 C21orf58 HSPD1P11 BRD10 MROH1 EVPL NKTR AC006978.6 STRADA CEP295 KIF27 REV1 EMP2 RBBP8NL TAF4 SLC7A2 LRRC37A2 DHX36 SHANK2
PRP4K SP1 TET2 ATXN7L1 CICP14 RP11-274B21.1 USP42 MPHOSPH8 RP11-530N7.2 SPDYE1 RSBN1L NBPF12 DIP2C IQCE CACNG4 SPATA13 SPOPL AC007000.10 DHX40 NTAN1P2 NPIPB3 RP11-496H1.1 DDX6 ELK4 PCDHGB9P
PRPF3 NOTCH2NLA PHB1P6 TOP6BL KMT2C ANKIB1 MAGI3 ARSG KMT5B PLEKHM1P1 HTT NCKAP5 RNF216 NDUFA9P1 SECISBP2 TPTE TSGA10 GLCCI1 PPIL2 INO80D TAF1 ZNF148 BCAS3 BRF1 ERCC6L2
OCLN ANKRD18A NBPF26 POU2F1 AP1G1 CYB561 RMND5B ZNF512B ATXN2 SULF2 LRRC37A3 CMYA5 SMIM14 CASTOR3P SDHAP1 SENP6 LARGE1 GSE1 SIN3A STAG3L2 UPF2 AHI1 GAN MORC2 RB1CC1

Transcription factor: BPTF (bromodomain PHD finger transcription factor)
